Organism: Homo sapiens
Source: miEAA, miRBase Seed family mature

microRNAs (1):
- hsa-miR-3180-5p

microRNA set: UUCCAGA
